Vasoactive intestinal polypeptide receptor (VIPR)
Therapeutic Target Database, discontinued target

Synonyms: VIP-R; VIP receptor
Class: GPCR secretin

Drugs by highest clinical status
Discontinued in Phase 2: AR-D-111421 (modulator)
Investigative: Ac-HSDAVFTDQYTRLRKQVAAKKYLQSIKQKRYC (inhibitor)
